# nucleolar peripheral inclusion body

Organism: Nakaseomyces glabratus CBS 138
Source: Gene Ontology annotations
Aspect: cellular component
Evidence codes: IEA electronic annotation

Inclusion bodies located at the nucleolar periphery where several nuclear factors are reversibly aggregated and sequestered during acute heat stress or starvation.

Genes annotated directly: located in, IEA (16):
- CAGL0D04620g
- CAGL0I01584g
- CAGL0G03883g
- SSA3
- CAGL0F03531g
- CAGL0C03135g
- HHT3
- HHT2 (histone H3)
- CAGL0J02200g
- CAGL0I09064g
- CAGL0E05720g
- CAGL0E02585g
- CAGL0J11638g
- CAGL0G02211g
- CAGL0H07535g
- HHT1 (histone H3)

Identifier: GO:0140602
Synonyms: nucleolar rings; NuRs
Parent terms: is a nuclear inclusion body
